# palmitoyl-(protein) hydrolase activity

Organism: Canis lupus familiaris
Source: Gene Ontology annotations
Aspect: molecular function
Evidence codes: IBA biological aspect of ancestor; IEA electronic annotation; ISS sequence or structural similarity

Catalysis of the reaction: palmitoyl-protein + H2O = palmitate + protein.

Genes annotated directly (2):
- CLN5 (CLN5 intracellular trafficking protein): enables, IEA; ISS
- ABHD13 (abhydrolase domain containing 13): enables, IBA; IEA

Genes annotated directly: enables, IEA (6):
ABHD10, ABHD12, ABHD17B, CPT1C, DESI1, DESI2

Genes annotated directly: enables, IEA; IBA (5):
- PPT1 (palmitoyl-protein thioesterase 1)
- LYPLA2 (lysophospholipase 2)
- ABHD17A (abhydrolase domain containing 17A, depalmitoylase)
- LYPLAL1 (lysophospholipase like 1)
- ABHD17C (abhydrolase domain containing 17C, depalmitoylase)

Identifier: GO:0008474
Synonyms: palmitoyl-protein hydrolase activity; palmitoyl-protein thioesterase activity; palmitoyl-protein thiolesterase activity
Parent terms: is a thiolester hydrolase activity; is a palmitoyl hydrolase activity; is a catalytic activity, acting on a protein
